GO0030836 positive regulation of actin filament depolymerization
Mus musculus, miEAA, miRWalk GO mature

microRNAs (4):
- mmu-miR-181b-5p
- mmu-miR-190a-5p
- mmu-miR-340-5p
- mmu-miR-541-5p
